Organism: Homo sapiens
Source: Enrichr library Virus-Host PPI P-HIPSTer 2020
Set type: human proteins that interact, or are predicted to interact, with a virus or viral protein
Resource: http://phipster.org/

Genes (22):
BAG3, CSNK2A1, ATM, YWHAB, SRC, CDK2, SFN, TRIB3, APP, STAT1, ELAVL1, YWHAE, GSK3B, FN1, YWHAH, STAT3, ESR1, YWHAZ, GRB2, TUBB, YWHAQ, YWHAG

Gene list: Rubella virus capsid protein
